Organism: Homo sapiens
Source: Enrichr library GeDiPNet 2023
Set type: genes associated with a disease
Resource: http://gedipnet.bicnirrh.res.in/

Genes (214):
ARID4B, FANCA, SMARCC1, H2AC16, RAD54L, PGR, CREBBP, NFKB1, MORF4L1, CYP7B1, MARK2, PCSK1N, MTOR, IL17RD, FBXW7, BCL2, APOE, SYCP1, PRKD1, HSBP1P2, BRCA1, JAG1, CDH1, KMT2A, KRT5,
SF3B1, INSRR, MAP2K2, FOXO3, MAGI1, ALOX12B, ESPL1, IGFBP2, RARB, ITGB4, ACE, ALOX5, CYP19A1, MYCBP, HSPD1, KRAS, ESR2, ABL1, EN1, TPM3, SRCAP, KDM6A, RBFOX2, ESR1, RASSF1,
MAML3, TLK1, MMP14, VHL, EFEMP1, GAS6, ASPM, IRX4, KANSL1, DNMT1, GKN1, PPARG, RUNX3, MARCKS, PTGER1, UHRF1, ARID2, DTX4, ARID1A, NPPA, SON, SOX11, HOXA10, CCN2, NOS3,
PTPN11, CDKN1C, KDM6B, MUC2, MGA, VTI1A, SOX4, BCOR, CYP26A1, BRD1, HRAS, ERBIN, SPP1, ROBO1, TGFB1, SERPINA1, SMC1A, SOD2, NFIB, VCAN, CA2, CA1, MSLN, NOTCH1, KRT20,
RAMP2, VEGFA, MLC1, HOMER3, EEF2, APC, EP300, CEACAM1, STAG3L1, SMARCA2, PLCE1, TNFRSF10A, ATM, KAT6A, BCL11A, DDR1, CYP2E1, EFHD1, CMTR2, TYRP1, HRH4, IL1B, TCF7L2, STK11, EGF,
HSPA8, XAGE1A, ERBB2, MKI67, MYC, GAST, PIK3CA, OGG1, AZGP1, FGFR4, GUCY1A1, STAT5A, KRT8, ST3GAL4, NR1I2, GAGE1, KCNQ1, GRB7, CTNNB1, TP63, CXCL8, PCNA, NETO2, GAS2, GHRL,
ISYNA1, PAWR, ZIM2, SETD2, PLAU, KDR, ENO1, UGT2B17, NCOA3, MIER2, BCORL1, H1-4, PYGB, MET, WNT5B, AQP1, CCND1, CYP2A6, BIRC5, IFNA1, FGF16, PYCARD, CDKN2A, PTGS2, KRT15,
DAPK1, SELENBP1, PTEN, EGFR, FOXP2, PRKDC, SMARCE1, FAT4, FGF9, MPP1, PGAM1, ATRX, CASP8, MYB, IDH1, NSD1, PRL, PHB1, DTL, SERPINF1, SLC24A3, FAT1, STAT3, JMJD1C, MYCN,
CNTN6, TP53, PDZK1, MAGI2, MYBL1, APOA1, KMT2C, GMPR2, TOP2A, ARID5B, CKB, TNF, GPX3, GINS2

Gene set: Adenocarcinoma
